Disease: Neu-Laxova syndrome 1
Species: Drosophila melanogaster
Database: Alliance of Genome Resources disease annotations
Description: A serine deficiency that is characterized by multiple fatal malformations including ichthyosis, microcephaly, central nervous system abnormalities, limb deformities, intrauterine growth restriction, proptosis, anasarca, and micrognathia, and has material basis in autosomal recessive inheritance of mutation in the PHGDH gene on chromosome 1p12, causing issues producing the amino acid serine.
Identifier: DOID:0080076
Parent terms: is a serine deficiency; is a microcephaly; is a ichthyosis; is a Fetal Growth Retardation; is a Congenital Limb Deformities; is a Multiple Abnormalities
Evidence codes: IEA electronic annotation

Associated genes (1):
- CG6287 (uncharacterized protein): implicated via orthology, IEA based on PHGDH (Hsa)
